Transcription factor: FOXP4 (forkhead box P4)
Species: Homo sapiens
Database: ChEA3 tissue library, skin
Content: genes co-expressed with the factor in samples of this tissue

Co-expressed genes (300):
RAB11B, GSK3A, ATXN2L, KLC2, SMARCB1, PRRC2A, BAG6, GNAS, CNOT3, MED25, SCAF1, CTXN1, LLGL1, KHSRP, STRN4, ATN1, SF3A2, GDI1, ZNF653, ZNF777, PTMS, HNRNPUL2-BSCL2, SF1, ZDHHC8, ST8SIA2,
ZFAND3, WIZ, ARHGDIA, CIZ1, SGTA, UBALD1, GNB1, UBA1, PPP6R1, ARHGAP39, MACROH2A2, U2AF2, MARK4, CSNK1D, RALY, PBX2, INTS15, SYMPK, POLR2A, UPF1, TCF3, CHERP, SMARCA4, SMARCD1, HSF1,
CRTC2, REXO1, CLPTM1, DCAF15, PITPNM1, ZBTB12, SF3A1, CDK16, DOT1L, ZDHHC18, UBE2I, HIRA, PAK4, MLLT1, CALM3, CTC-281F24.5, FGFRL1, SAFB, PTBP1, ZC3H18, NRGN, ZNF865, PRKCSH, APC2, CIC,
CBARP, CADM4, PRKACA, SETD1A, ZNF598, GSX1, SEC14L1, FBRS, FZR1, ANKRD11, ZC3H3, CCAR2, PPP2R5D, PTPN23, RELA, NDOR1, EPN1, SZRD1, BAHD1, PRPF19, ZNF837, TMEM184B, FOXO3B, SHKBP1, SYVN1,
CASKIN2, LL0XNC01-240C2.1, PPP5C, CPSF7, SF3B4, MTA1, DPYSL4, PRR12, MED24, LY6H, ST6GALNAC5, PTOV1, GANAB, CTDNEP1, SART1, RANBP3, MAP7D1, RAI1, ZNF48, LONP1, CNTFR, SIN3B, KLF16, CCDC97, FAM171A2,
POM121C, SREBF2, SLC9A1, GIT1, AXIN1, PLXNB2, MAPKAPK2, FBXL19, INPPL1, MARK2, RAB5C, CLPTM1L, ERF, SPINDOC, CTB-50L17.10, CDH24, DVL3, GNB2, EFCC1, SMOC1, TMEM198, UBQLN4, SCRIB, SRCAP, RIPOR1,
CARM1, CFL1, SCRT1, GBX2, FAM219A, INO80E, HNRNPUL1, PSMD3, NEUROG2, MAP2K7, RP4-740C4.5, MAPK7, RBM42, PFN1, TELO2, RAB1B, LRRC73, MLF2, DGKZ, ANP32B, MBD3, NEURL4, ATP6V0C, RAB35, CCDC106,
NCOR2, AKT1S1, SRRT, FOXK2, KLHDC8A, ATXN7L3, PCNX3, RABL6, HCFC1, NELFB, SNRNP200, MEN1, MAPRE3, RBM38, SF3B2, WDR6, TGFB1, ZFPM1, SUPT5H, SRRM2, EWSR1, DLGAP4, AL034550.1, BCAR1, RAVER1,
YBX1, GTF2H4, TMEM259, AP3D1, SORBS3, NLGN2, NCAN, RP11-989E6.13, TBKBP1, PRDM12, RP11-603B24.2, MED16, YKT6, CACNG4, SSRP1, MARCKSL1, SLC75A1, ILF3, RNF40, KLHL25, SRC, ACTN4, HNRNPUL2, CDC42EP1, PEG10,
H2AX, EN2, E2F1, STARD3, CYTH2, CANT1, WDR5, CORO1B, EDC4, TLE5, SCYL1, FBRSL1, CDC34, PCBP1, SEC16A, NFE2L1, CLSTN1, TBC1D10B, GLYR1, PPDPF, AP2A1, HNRNPAB, GPR137, PAQR4, HGS,
WDTC1, RAD23A, KCTD17, SH2B2, VARS1, SBF1, SIRT6, LRP5, ANKRD52, CHTF8, GFER, ARHGAP33, EIF4G1, ZBTB45, LMF2, ARAP3, CHMP4B, PPP1R9B, VAV2, LMNB2, KCNC1, PYGO2, BSG, POU3F2, MGAT4B,
RAB11FIP3, PCGF2, ENTREP3, DLST, MAST2, AGRN, CSK, PCSK4, ADCY6, CELF3, AP1B1, NSMF, ZSWIM9, GMEB2, BTBD2, DPYSL5, AC006449.1, AC006449.2, RP11-216N14.5, LRFN3, EPOP, CDC42BPB, ZNF316, SKIC2, KMT2B
